dental caries
Homo sapiens, Harmonizome dataset GAD Gene-Disease Associations

Localized destruction of the tooth surface initiated by decalcification of the enamel followed by enzymatic lysis of organic structures and leading to cavity formation. If left unchecked, the cavity may penetrate the enamel and dentin and reach the pulp. The three most prominent theories used to explain the etiology of the disease are that acids produced by bacteria lead to decalcification; that micro-organisms destroy the enamel protein; or that keratolytic micro-organisms produce chelates that lead to decalcification. (Experimental Factor Ontology, EFO_0003819)

Set type: disease
Association: gene-disease associations curated from genetic association studies
Measurement: genetic association by data aggregation from genome-wide association and other genetic association studies

Genes (14):
- HLA-DQB1 (major histocompatibility complex, class II, DQ beta 1)
- GNAT3 (G protein subunit alpha transducin 3)
- MTMR4 (myotubularin related protein 4)
- TAS1R2 (taste 1 receptor member 2)
- TFIP11 (tuftelin interacting protein 11)
- LTF (lactotransferrin)
- ENAM (enamelin)
- TUFT1 (tuftelin 1)
- HLA-DRB1 (major histocompatibility complex, class II, DR beta 1)
- MPPED2 (metallophosphoesterase domain containing 2)
- TAS2R38 (taste 2 receptor member 38)
- AMELX (amelogenin X-linked)
- MBL2 (mannose binding lectin 2)
- AMBN (ameloblastin)
